Breast Cancer, Familial (part 3 of 3)
Rattus norvegicus, Rat Genome Database disease ontology annotations

Identifier: DOID:9008952
Synonyms: familial cancer of breast
Parent terms: is a breast cancer
Child terms with annotated genes: Breast Cancer, Familial Male (1)
Evidence codes: ISO sequence orthology

Genes annotated directly: ISO from ClinVar, continued:
Nfia, Nfix, Nfkb1, Nfkb2, Nfkbie, Nfkbiz, Nfrkb, Nfs1, Nfx1, Ngef, Nherf4, Nhs, Niban2, Niban3, Nicn1, Nid2, Nin, Ninj1, Ninl, Nipa1, Nipa2, Nipal3, Nipbl, Nipsnap1, Nipsnap3b,
Nisch, Nit2, Nkapd1, Nkd2, Nkrf, Nkx2-5, Nkx3-2, Nle1, Nlgn1, Nlgn2, Nlgn3, Nlk, Nln, Nlrc3, Nlrc5, Nlrp12, Nlrp2, Nmd3, Nme6, Nme7, Nme9, Nmi, Nmnat1, Nmt2, Nmur1,
Nnt, Noc2l, Noc3l, Noc4l, Nol10, Nol11, Nol12, Nol4, Nol4l, Nol6, Nol7, Nol8, Nom1, Nono, Nop14, Nop53, Nop56, Nop58, Nop9, Nos1, Nos2, Nos3, Nostrin, Nova2, Nox1,
Nox4, Noxa1, Npas2, Npat, Npc2, Npepps, Npffr2, Npm1, Npnt, Npr1, Npr2, Nptxr, Nqo2, Nr1d1, Nr1d2, Nr1i3, Nr2c1, Nr2c2, Nr2c2ap, Nr2e1, Nr2f6, Nr3c1, Nr4a2, Nr5a2, Nr6a1,
Nras, Nrbp2, Nrcam, Nrdc, Nrde2, Nrg3, Nrk, Nrp2, Nrsn1, Nrxn2, Nrxn3, Nsd1, Nsd2, Nsd3, Nsmaf, Nsmce1, Nsmf, Nsun4, Nsun6, Nt5c, Nt5c2, Nt5c3a, Nt5dc2, Nt5dc3, Nt5m,
Ntm, Ntmt1, Ntn1, Ntpcr, Ntrk1, Ntrk2, Nuak2, Nub1, Nucb2, Nucleolin, Nudcd1, Nudt12, Nudt16, Nudt16l1, Nudt17, Nudt19, Nudt5, Nudt8, Nudt9, Nuf2, Nufip1, Nufip2, Nuggc, Numa1, Nup107,
Nup133, Nup153, Nup155, Nup160, Nup188, Nup210, Nup210l, Nup214, Nup42, Nup54, Nup58, Nup93, Nup98, Nupr1, Nus1, Nusap1, Nutf2, Nvl, Nxf1, Nxnl2, Nxph4, Nyap1, Oard1, Oas2, Oas3,
Obp2a, Obscn, Obsl1, Ociad1, Odaph, Odc1, Odf2, Odf2l, Ofd1, Oga, Ogfod3, Ogfrl1, Ola1, Olfm1, Olfml2b, Olig2, Opa1, Opalin, Ophn1, Oprl1, Orai3, Orc2, Orc3, Orc4, Orc5,
Os9, Osbp, Osbpl10, Osbpl11, Osbpl1a, Osbpl2, Osbpl3, Osbpl5, Osbpl7, Osbpl8, Osbpl9, Oscp1, Osgin2, Ostf1, Otoa, Otud3, Otud4, Otud7a, Otulin, Ovch2, Oxct1, Oxgr1, Oxr1, Oxsr1, P2rx2,
P2rx4, P2rx7, P3h2, P3h3, P4ha1, P4ha3, Pabir2, Pabpc1, Pabpc1l, Pabpc4, Pacc1, Pacs2, Pacsin2, Pacsin3, Pafah1b2, Pafah2, Paics, Pak1, Pak1ip1, Pak2, Pak5, Palm, Palm2akap2, Pals2, Pam,
Pamr1, Pank1, Pank3, Pank4, Papln, Papola, Papss1, Papss2, Paqr4, Paqr5, Paqr7, Pard3, Pard6a, Park7, Parl, Parn, Parp1, Parp10, Parp12, Parp14, Parp2, Parp3, Parp4, Parp8, Parp9,
Parpbp, Parvb, Pasd1, Patj, Patz1, Pax1, Pax2, Pax3, Pax7, Pax9, Paxbp1, Paxip1, Pbrm1, Pbx2, Pbxip1, Pcbd1, Pcbp2, Pcbp4, Pcdh15, Pcdh17, Pcdh9, Pced1a, Pced1b, Pcf11, Pcgf3,
Pcgf5, Pcgf6, Pcid2, Pcif1, Pclaf, Pclo, Pcm1, Pcmtd2, Pcnt, Pcnx1, Pcnx2, Pcnx3, Pcolce, Pcsk2, Pcsk5, Pcsk6, Pcsk7, Pcyox1, Pcyox1l, Pdap1, Pdcd1, Pdcd10, Pdcd11, Pdcd2, Pdcd4,
Pdcd5, Pdcd6ip, Pdcl3, Pde10a, Pde11a, Pde1a, Pde1b, Pde2a, Pde3a, Pde3b, Pde4a, Pde4d, Pde4dip, Pde5a, Pde6b, Pde8a, Pde8b, Pdgfrb, Pdia2, Pdia3, Pdia4, Pdia6, Pdk1, Pdk2, Pdk3,
Pdlim2, Pdlim5, Pdlim7, Pdpn, Pdpr, Pdrg1, Pds5a, Pds5b, Pdss1, Pdxdc1, Pdzd11, Pdzd2, Pdzd8, Pdzrn3, Pdzrn4, Peak1, Pear1, Pebp1, Peli1, Peli2, Pelp1, Pemt, Per2, Pes1, Pex1,
Pex13, Pex16, Pex5l, Pex6, Pfas, Pfdn5, Pfkfb2, Pfkl, Pfkm, Pfkp, Pgap2, Pgap3, Pgap6, Pgghg, Pggt1b, Pgk1, Pgls, Pglyrp2, Pglyrp4, Pgm2l1, Pgm5, Pgrmc2, Phactr3, Phactr4, Phaf1,
Phc2, Phc3, Phf10, Phf12, Phf14, Phf2, Phf20, Phf20l1, Phf21a, Phf3, Phf8, Phip, Phkb, Phkg1, Phldb1, Phrf1, Phtf1, Phtf2, Pi16, Pi4k2b, Pi4ka, Pi4kb, Pianp, Pias2, Pibf1,
Picalm, Pick1, Pid1, Pidd1, Pierce1, Piezo2, Pif1, Pigb, Pigk, Pigo, Pigq, Pih1d1, Pih1d2, Pik3c2a, Pik3c2b, Pik3c2g, Pik3c3, Pik3cb, Pik3ip1, Pik3r1, Pik3r2, Pik3r4, Pik3r5, Pik3r6, Pikfyve,
Pimreg, Pip4p2, Pip5k1c, Pip5kl1, Pir, Pira2, Pirb, Pisd, Pitpna, Pitpnb, Pitpnm1, Pitrm1, Pitx2, Pja2, Pkd1, Pkd1l1, Pkd1l2, Pkd2, Pklr, Pkm, Pkmyt1, Pkn1, Pkn2, Pknox1, Pkp4,
Pla1a, Pla2g12a, Pla2g3, Pla2g4c, Pla2g4f, Pla2g7, Plaa, Plaat1, Plaat3, Plat, Plb1, Plcb1, Plcb2, Plcb3, Plcb4, Plcd1, Plcd4, Plce1, Plcg1, Plch1, Plch2, Plcxd1, Plcxd2, Pld1, Pld2,
Pld3, Pld4, Pld5, Plekha1, Plekha4, Plekha5, Plekha6, Plekha7, Plekha8, Plekhb1, Plekhb2, Plekhg2, Plekhg3, Plekhg4, Plekhg6, Plekhh2, Plekhh3, Plekhm1, Plekhm2, Plekhn1, Plekho1, Plekho2, Plekhs1, Plgrkt, Plin3,
Plin5, Plk2, Plk4, Plod1, Plod2, Plod3, Plpp1, Plpp2, Plpp4, Plppr4, Plrg1, Pls1, Plscr1, Plxdc2, Plxna1, Plxna2, Plxnb1, Plxnb3, Pmepa1, Pmfbp1, Pml, Pmm1, Pmm2, Pmpca, Pmpcb,
Pnisr, Pnkd, Pnkp, Pnldc1, Pnn, Pno1, Pnpo, Poc5, Podxl, Pof1b, Pofut3, Poglut1, Poglut2, Pola1, Pola2, Polb, Pold2, Poldip2, Poldip3, Pole2, Pole4, Polh, Poli, Poln, Polq,
Polr1a, Polr1b, Polr1e, Polr1g, Polr2a, Polr2b, Polr2c, Polr2e, Polr2g, Polr2h, Polr2i, Polr2j, Polr3b, Polr3c, Polr3f, Polrmt, Pon1, Pop4, Postn, Potef-ps1, Potefam1l1, Poteh, Pou2f2, Pou2f3, Pou5f1,
Ppa1, Ppa2, Ppard, Ppargc1b, Ppat, Ppcdc, Ppdpf, Ppfia3, Ppfia4, Ppfibp1, Ppfibp2, Pphln1, Ppid, Ppig, Ppil2, Ppil4, Ppip5k2, Ppl, Ppm1f, Ppm1j, Ppm1l, Ppm1m, Ppme1, Ppp1cb, Ppp1r12b,
Ppp1r12c, Ppp1r13b, Ppp1r14b, Ppp1r15b, Ppp1r1b, Ppp1r1c, Ppp1r21, Ppp1r36, Ppp1r37, Ppp1r42, Ppp1r7, Ppp2ca, Ppp2r2b, Ppp2r2c, Ppp2r3b, Ppp2r5b, Ppp3ca, Ppp3cb, Ppp4c, Ppp4r1, Ppp4r2, Ppp4r3a, Ppp4r3b, Ppp4r4, Ppp6r1,
Ppp6r3, Pptc7, Pqbp1, Pram1, Prb3, Prc1, Prdm10, Prdm11, Prdm12, Prdm15, Prdm9, Prdx4, Prdx5, Preb, Prelid3a, Prelp, Prep, Prepl, Prg4, Prickle3, Prim1, Prim2, Prkab1, Prkaca, Prkag2,
Prkar2b, Prkca, Prkcb, Prkcd, Prkce, Prkch, Prkci, Prkcq, Prkcsh, Prkd2, Prkdc, Prkg2, Prkra, Prkx, Prlr, Prmt2, Prmt3, Prmt5, Prnd, Prokr2, Prom1, Prom2, Pros1, Proser1, Proser3,
Proz, Prpf19, Prpf3, Prpf38a, Prpf38b, Prpf39, Prpf4, Prpf40a, Prpf40b, Prpf4b, Prpf6, Prpf8, Prps2, Prpsap2, Prr11, Prr13, Prr35, Prr36, Prrc2a, Prrc2b, Prrc2c, Prrg2, Prrg3, Prrx1, Prrx2,
Prss12, Prss16, Prss21, Prss22, Prss27, Prss33, Prss36, Prss53, Prtfdc1, Prtg, Prtn3, Prune1, Prxl2a, Prxl2b, Psap, Psd, Psd3, Psen1, Psip1, Psma1, Psma3, Psma5, Psma7, Psmb2, Psmb4,
Psmb8, Psmc3, Psmc3ip, Psmc4, Psmc5, Psmd1, Psmd10, Psmd11, Psmd12, Psmd14, Psmd2, Psmd3, Psmd4, Psmd5, Psmd7, Psmd8, Psme1, Psme2, Psme4, Psmg1, Psmg2, Pspc1, Psph, Pstpip2, Ptbp1,
Ptbp2, Ptcd2, Ptcd3, Ptchd1, Ptchd3, Ptdss1, Pter, Ptgds, Ptger4, Ptges2, Ptges3, Ptgfrn, Ptgr1, Ptgr2, Ptgr3, Ptgs2, Pthlh, Ptk2, Ptk2b, Ptk6, Ptk7, Ptms, Ptp4a2, Ptp4a3, Ptpa,
Ptpdc1, Ptpn1, Ptpn11, Ptpn12, Ptpn13, Ptpn14, Ptpn18, Ptpn23, Ptpn3, Ptpn6, Ptpn7, Ptprb, Ptprc, Ptprd, Ptprf, Ptprj, Ptprk, Ptprm, Ptprn, Ptpro, Ptprs, Ptprt, Ptprz1, Pttg1ip, Puf60,
Pum2, Pus1, Pus10, Pus7, Pusl1, Pvr, Pwp1, Pwp2, Pwwp2b, Pwwp3a, Pwwp3b, Pxdn, Pxk, Pxmp4, Pxn, Pxt1, Pxylp1, Pycr3, Pygb, Pygl, Pyy, Qdpr, Qpct, Qpctl, Qrich2,
Qsox1, Qsox2, Qtrt1, R3hcc1, R3hdm1, R3hdm2, R3hdml, Rab10, Rab11a, Rab11fip3, Rab11fip4, Rab11fip5, Rab13, Rab14, Rab17, Rab19, Rab1b, Rab21, Rab22a, Rab23, Rab27b, Rab2a, Rab2b, Rab30, Rab37,
Rab3a, Rab3gap2, Rab3ip, Rab40b, Rab5c, Rab6b, Rabac1, Rabep1, Rabepk, Rabgap1, Rabgap1l, Rabgef1, Rabggta, Rabggtb, Rabl3, Rabl6, Rac2, Racgap1, Rack1, Rad17, Rad21, Rad23a, Rad23b, Rad51b, Rad51c,
Rad52, Rad9a, Radil, Radx, Raf1, Rai14, Rai2, Ralbp1, Ralgapa1, Ralgapb, Ralgps1, Ralgps2, Ralyl, Ranbp1, Ranbp10, Ranbp17, Ranbp3, Ranbp9, Rangap1, Rap1a, Rap1b, Rap1gap, Rap1gap2, Rap2a, Rap2c,
Rapgef1, Rapgef3, Rapgef4, Rapgef5, Rapgef6, Rapgefl1, Raph1, Rapsn, Rara, Rarb, Rarg, Rarres2, Rars1, Rasa2, Rasa3, Rasal1, Rasal2, Rasd1, Rasef, Rasgef1b, Rasgrf2, Rasgrp2, Rasgrp3, Rassf3, Rassf4,
Rassf6, Raver1, Rbbp5, Rbbp7, Rbbp8, Rbbp8nl, Rbbp9, Rbfa, Rbfox2, Rbks, Rbl1, Rbm15, Rbm17, Rbm18, Rbm19, Rbm25, Rbm26, Rbm28, Rbm3, Rbm33, Rbm34, Rbm39, Rbm42, Rbm47, Rbm5,
Rbms3, Rbmx, Rbmx2, Rbpj, Rbpjl, Rbpms, Rbsn, Rc3h1, Rc3h2, Rcbtb1, Rcbtb2, Rce1, Rcl1, Rcn2, Rcn3, Rcor1, Rcor3, Rcsd1, Rcvrn, Rdh13, Rec8, Recql4, Recql5, Reep1, Reep3,
Reep6, Rela, Relch, Relt, Renbp, Reps1, Rer1, Rere, Rergl, Resf1, Rest, Retreg2, Retsat, Rev1, Rev3l, Rexo1, Rexo2, Rexo5, Rfc1, Rfc2, Rfc3, Rfc4, Rfng, Rft1, Rfx1,
Rfx3, Rfx5, Rgl1, Rgl3, Rgn, Rgs11, Rgs12, Rgs14, Rgs16, Rgs2, Rgs22, Rgs3, Rgs7bp, Rgs9, Rgsl1, Rhbdd1, Rhbdd3, Rhbdf1, Rhbdl2, Rhbdl3, Rhcg, Rheb, Rhebl1, Rhno1, Rhoa,
Rhobtb1, Rhobtb3, Rhoc, Rhot1, Rhpn1, Rhpn2, Ribc1, Ribc2, Ric1, Ric8a, Ric8b, Rictor, Rif1, Rig1, Rilpl2, Rimklb, Rimoc1, Rims1, Rims2, Rin1, Rin2, Rin3, Riok2, Ripk1, Ripk2,
Ripk3, Ripor3, Rln1, Rmnd1, Rnaseh2a, Rnaseh2b, Rnf10, Rnf111, Rnf121, Rnf123, Rnf13, Rnf130, Rnf135, Rnf138, Rnf144b, Rnf157, Rnf166, Rnf167, Rnf168, Rnf180, Rnf185, Rnf187, Rnf19a, Rnf19b, Rnf2,
Rnf20, Rnf213, Rnf215, Rnf220, Rnf31, Rnf38, Rnf39, Rnf40, Rnf44, Rnf5, Rnf7, Rnf8, Rnft1, Rnft2, Rngtt, Rnls, Rnpep, Rnpepl1, Rnps1, Robo1, Robo4, Rock1, Rock2, Rorc, Rpa1,
Rpa3, Rpain, Rpap1, Rpap3, Rpe, Rpf2, Rpgr, Rpgrip1, Rpgrip1l, Rph3a, Rpia, Rpl10a, Rpl11, Rpl14, Rpl18, Rpl18a, Rpl23, Rpl23a, Rpl24, Rpl27, Rpl27a, Rpl28, Rpl3, Rpl30, Rpl32,
Rpl37a, Rpl39, Rpl39l1, Rpl3l, Rpl41, Rpl5, Rpl7, Rpl7l1, Rpl8, Rplp0, Rpn2, Rpp40, Rprd1a, Rps11, Rps12, Rps18, Rps24, Rps25, Rps27, Rps27a, Rps27l, Rps3, Rps3a, Rps6, Rps6ka2,
Rps6ka3, Rps6ka5, Rps6ka6, Rps6kb2, Rps6kc1, Rps8, Rps9, Rptor, Rragc, Rragd, Rrbp1, Rrh, Rrm1, Rrm2, Rrm2b, Rrp1, Rrp12, Rsad2, Rsbn1l, Rsl1d1, Rsl24d1, Rsph1, Rsph3, Rsph4a, Rsph9,
Rspo3, Rspo4, Rsrc2, Rsu1, RT1-Bb, RT1-CE16, RT1-Db1, RT1-DMb, RT1-Ha, RT1-Hb-ps1, Rtcb, Rtkn2, Rtl9, Rtn4, Rubcn, Rubcnl, Rufy2, Rufy3, Rufy4, Rundc3a, Rundc3b, Runx1, Runx1t1, Rusc1, Rusf1,
Ruvbl2, Rwdd1, Rxrb, Ryr1, S100a11, Saal1, Sack1a, Sacm1l, Sae1, Safb, Safb2, Sag, Sall3, Samd14, Samd15, Samd3, Samd4a, Samm50, Samtor, Sanbr, Sap130, Sap25, Sap30bp, Sap30l, Sar1b,
Sardh, Sarnp, Sars1, Sart1, Sart3, Sash1, Saxo5, Saxo6, Sbf1, Sbf2, Sbno1, Sbno2, Sbspon, Scaf1, Scaf11, Scaf4, Scaf8, Scamp1, Scamp3, Scamp4, Scamp5, Scap, Scaper, Scarf1, Sccpdh,
Scd, Scel, Scfd1, Scfd2, Scgn, Scin, Sclt1, Scmh1, Scml1, Scml2, Scml4, Scn3b, Scn4a, Scnn1a, Sco1, Scp2, Scpep1, Scrib, Scrn2, Scrn3, Scube1, Scube3, Scyl1, Scyl2, Scyl3,
Sdad1, Sdc1, Sdc3, Sdf2, Sdf4, Sdhc, Sdhd, Sdk1, Sdr16c5, Sdr39u1, Sdsl, Sec14l2, Sec14l4, Sec16a, Sec22a, Sec23ip, Sec24a, Sec24b, Sec24c, Sec24d, Sec31a, Sec61a2, Sec62, Sec63, Secisbp2l,
Sectm1a, Seh1l, Sel1l, Sel1l3, Selenof, Selenon, Selplg, Sema3a, Sema3b, Sema3d, Sema3f, Sema4c, Sema4d, Sema5b, Sema6c, Sema7a, Senp6, Senp7, Sephs1, Sepsecs, Septin14, Septin7, Septin9, Serac1, Serhl2,
Serinc1, Serinc2, Serinc3, Serinc5, Serpina10, Serpina11, Serpina3n, Serpina5, Serpina9, Serpinb2, Serpinb6a, Serpinb7, Serpinb8, Serpinc1, Sestd1, Set, Setd1a, Setd2, Setd3, Setd5, Setd6, Setd9-ps1, Setdb1, Setx, Sez6l,
Sez6l2, Sf3a1, Sf3a3, Sf3b1, Sf3b2, Sf3b3, Sfi1, Sfmbt2, Sfpq, Sfswap, Sft2d1, Sfxn1, Sfxn2, Sfxn3, Sfxn4, Sfxn5, Sgk2, Sgo1, Sgsh, Sgsm1, Sgsm3, Sgta, Sgtb, Sh2b3, Sh2d2a,
Sh2d3c, Sh2d4a, Sh3bgrl, Sh3bgrl2, Sh3bp2, Sh3d19, Sh3gl1, Sh3kbp1, Sh3pxd2a, Sh3rf2, Sh3tc1, Sh3yl1, Shank1, Shank3, Shc1, Shc2, Shfl, Shisa6, Shisa7, Shld2, Shmt2, Shox1, Shprh, Shq1, Shroom1,
Si, Sidt2, Siglec1, Siglecg, Sik1, Sik3, Sike1, Sil1, Sim1, Sim2, Sin3a, Sin3b, Sipa1, Sipa1l1, Sipa1l2, Sipa1l3, Sirt3, Sirt5, Sirt6, Sit1, Six1, Six4, Six6os1, Ska1, Ska2,
Ska3, Skap1, Skic3, Skida1, Skint10, Skp2, Slain2, Slamf1, Slbp, Slc10a3, Slc10a6, Slc11a2, Slc12a1, Slc12a2, Slc12a4, Slc12a8, Slc12a9, Slc15a1, Slc15a2, Slc15a5, Slc16a4, Slc17a8, Slc17a9, Slc18a1, Slc18a2,
Slc18b1, Slc20a1, Slc20a2, Slc22a1, Slc22a15, Slc22a18, Slc22a19, Slc22a3, Slc23a3, Slc24a2, Slc24a3, Slc24a4, Slc25a1, Slc25a10, Slc25a13, Slc25a15, Slc25a16, Slc25a22, Slc25a23, Slc25a26, Slc25a36, Slc25a38, Slc25a39, Slc25a42, Slc25a48,
Slc25a51, Slc26a11, Slc26a3, Slc26a4, Slc26a5, Slc26a6, Slc26a7, Slc26a8, Slc27a2, Slc27a4, Slc27a6, Slc29a1, Slc29a2, Slc29a3, Slc2a12, Slc2a8, Slc30a10, Slc30a5, Slc30a6, Slc30a7, Slc33a2, Slc34a1, Slc34a2, Slc35a1, Slc35a5,
Slc35b1, Slc35b2, Slc35b3, Slc35d4, Slc35f5, Slc36a1, Slc37a1, Slc37a2, Slc37a3, Slc38a11, Slc38a12, Slc38a5, Slc38a6, Slc38a7, Slc38a9, Slc39a10, Slc39a11, Slc39a13, Slc39a14, Slc39a4, Slc39a6, Slc39a9, Slc3a1, Slc41a1, Slc41a2,
Slc41a3, Slc43a1, Slc43a2, Slc44a1, Slc44a2, Slc44a3, Slc44a5, Slc45a4, Slc46a3, Slc47a1, Slc48a1, Slc49a3, Slc49a4, Slc4a11, Slc4a1ap, Slc4a3, Slc4a4, Slc4a7, Slc4a8, Slc50a1, Slc51a, Slc5a1, Slc5a11, Slc5a6, Slc5a8,
Slc5a9, Slc66a1, Slc66a2, Slc68a1, Slc6a11, Slc6a13, Slc6a16, Slc6a17, Slc71a1, Slc75a1, Slc7a1, Slc7a2, Slc7a4, Slc7a5, Slc7a6os, Slc7a7, Slc7a9, Slc8a1, Slc9a6, Slc9a7, Slc9a8, Slc9a9, Slc9b2, Slc9c1, Slc9d1,
Slco2b1, Slf1, Slf2, Slfn5, Slirp, Slit2, Slk, Slmap, Slpi, Sltm, Slu7, Slx4, Smad5, Smad9, Smarca2, Smarca4, Smarca5, Smarcad1, Smarcc1, Smarcc2, Smarcd1, Smc1a, Smc1b, Smc2, Smc3,
Smc6, Smchd1, Smg1, Smg5, Smg6, Smg7, Smg9, Smim12, Smim26, Smim29, Smim7, Smim8, Smndc1, Smo, Smoc1, Smox, Sms, Smtn, Smtnl2, Smu1, Smug1, Smurf2, Smyd3, Smyd4, Smyd5,
Snap23, Snap25, Snap47, Snapc2, Snapc5, Snf8, Snrnp200, Snrnp40, Snrpa1, Snrpb, Snrpc, Snrpe, Snrpg, Sntb1, Sntg1, Sntn, Snu13, Snupn, Snx11, Snx13, Snx17, Snx19, Snx2, Snx21, Snx24,
Snx25, Snx27, Snx29, Snx30, Snx31, Snx32, Snx5, Snx6, Snx9, Soat1, Soat2, Sorbs1, Sorbs2, Sorbs3, Sorcs2, Sorcs3, Sord, Sorl1, Sort1, Sox13, Sox5, Sox6, Sox9, Sp1, Sp100,
Sp140, Sp3, Spag1, Spag16, Spag5, Spag9, Sparcl1, Spata17, Spata20, Spata21, Spata25, Spata4, Spata6, Spata6l, Spats2l, Spdef, Spdl1, Specc1, Spef1, Spef2, Speg, Spg21, Sphk2, Spin1, Spindoc,
Spink5, Spint1, Spire1, Spire2, Spmap2, Spmip10, Spmip6, Spns1, Spns2, Spns3, Spocd1, Spock1, Spock2, Spon1, Spon2, Spopl, Sppl3, Spred2, Spryd3, Spryd7, Spsb2, Sptb, Sptbn1, Sptbn4, Sptbn5,
Sqor, Sra1, Srbd1, Srcap, Srcin1, Srebf1, Srebf2, Srfbp1, Srgap1, Srgap3, Srms, Srp19, Srp68, Srpk1, Srpra, Srr, Srrt, Srsf11, Srsf3, Srsf5, Srsf6, Srsf7, Srxn1, Ssb, Ssbp2,
Ssbp3, Ssbp4, Ssc5d, Ssh1, Ssh2, Ssh3, Ssmem1, Ssr1, Ssrp1, Ssx2ip, St14, St3gal3, St3gal6, St6galnac1, St7, St7l, St8sia1, St8sia4, Stab1, Stac, Stag1, Stag2, Stag3, Stam, Stam2,
Stambp, Stap2, Stard10, Stard3, Stard8, Stat4, Stat5a, Stat5b, Stau2, Stc1, Stc2, Stil, Stim2, Stip1, Stk10, Stk11ip, Stk24, Stk3, Stk31, Stk32b, Stk32c, Stk36, Stk38, Stk38l, Stk4,
Stk40, Stkld1, Stmn3, Stmnd1, Stmp1, Stn1, Stoml1, Stoml3, Ston2, Stpg1, Stra6, Strap, Strbp, Strip1, Strn, Strn3, Strn4, Sts, Stt3b, Stub1, Stx17, Stx18, Stx6, Stxbp2, Stxbp3,
Stxbp5, Stxbp5l, Styk1, Styx, Styxl1, Sub1, Suclg2, Suco, Sufu, Sugp1, Sugp2, Sugt1, Sulf1, Sulf2, Sult1a1, Sult1c2a, Sult2a1, Sumf2, Sumo2, Supt16h, Supt20h, Supt3h, Supt5h, Supt6h, Supv3l1,
Surf6, Susd2, Susd4, Susd6, Suv39h1, Suv39h1-ps1, Suz12, Sv2a, Svep1, Swi5, Swsap1, Syce3, Sycp1, Sycp2, Sycp2l, Syde2, Sympk, Syn1, Syn3, Syndig1, Syne2, Syne3, Syngr1, Syngr4, Synj1,
Synrg, Sypl1, Syt17, Sytl2, Sytl3, Sytl4, Sytl5, Syvn1, Tab1, Tab3, Tacc2, Tacc3, Taf1, Taf11, Taf15, Taf1a, Taf1c, Taf2, Taf4b, Taf5l1, Taf6, Taf8, Taf9b, Tafa2, Tafa4,
Tagln2, Tango2, Tango6, Taok1, Taok3, Tap2, Tapt1, Tarbp1, Tardbp, Tars1, Tars3, Tas1r3, Tasor2, Tasp1, Tatdn3, Tbc1d1, Tbc1d10a, Tbc1d10c, Tbc1d13, Tbc1d14, Tbc1d15, Tbc1d16, Tbc1d19, Tbc1d2, Tbc1d23,
Tbc1d25, Tbc1d31, Tbc1d4, Tbc1d5, Tbc1d9, Tbc1d9b, Tbcb, Tbccd1, Tbl1x, Tbl1xr1, Tbl3, Tbp, Tbrg4, Tbx1, Tbx15, Tbx2, Tbx22, Tbx3, Tbx5, Tbx6, Tbxa2r, Tbxas1, Tc2n, Tcea3, Tceal9,
Tcerg1, Tcf12, Tcf25, Tcf7, Tcf7l1, Tcf7l2, Tcfl5, Tcirg1, Tcp11l2, Tctn1, Tdg, Tdo2, Tdp2, Tdrd5, Tdrd7, Tdrkh, Tead1, Tead2, Tec, Tedc1, Tedc2, Tek, Tekt1, Tekt2, Telo2,
Tenm1, Tenm2, Tenm3, Tenm4, Tent4a, Tent4b, Tep1, Tesmin, Tex14, Tex2, Tex261, Tex30, Tex9, Tfap2b, Tfap2c, Tfap2e, Tfap4, Tfb1m, Tfb2m, Tfcp2l1, Tfdp1, Tfe3, Tff1, Tfip11, Tfpt,
Tfr2, Tg, Tgfb1i1, Tgfb2, Tgfbi, Tgfbr3, Tgfbr3l, Tgfbrap1, Tgm2, Tgm3, Tgoln2, Tgs1, Thada, Thap3, Thap6, Thbs1, Thbs4, Them4, Thnsl2, Thoc2, Thoc3, Thop1, Thra, Thrap3, Thrb,
Thsd4, Thsd7a, Thumpd3, Tia1, Tial1, Tiam1, Tiam2, Ticrr, Timcc, Timd4, Timm17a, Timm23, Timm44, Timm50, Timmdc1, Tinf2, Tipin, Tiprl, Tjp1, Tjp3, Tk1, Tkfc, Tkt, Tlcd1, Tlcd2,
Tlcd3a, Tlcd3b, Tldc2, Tle1, Tle2, Tle3, Tle4, Tle5, Tle6, Tlk1, Tlk2, Tll2, Tln1, Tln2, Tlr1, Tlr10, Tlr2, Tlr4, Tm2d1, Tm2d2, Tm4sf1, Tm4sf20, Tm6sf2, Tm7sf2, Tm7sf3,
Tm9sf2, Tm9sf4, Tma16, Tmbim4, Tmbim6, Tmc2, Tmc5, Tmc6, Tmc7, Tmc8, Tmcc1, Tmcc3, Tmco1, Tmco4, Tmco6, Tmed1, Tmed10, Tmed2, Tmem101, Tmem106b, Tmem106c, Tmem116, Tmem120a, Tmem120b, Tmem129,
Tmem130, Tmem131, Tmem135, Tmem141, Tmem144, Tmem147, Tmem150a, Tmem154, Tmem161b, Tmem164, Tmem175, Tmem176a, Tmem176b, Tmem18, Tmem181, Tmem182, Tmem184b, Tmem186, Tmem19, Tmem190, Tmem201, Tmem208, Tmem214, Tmem218, Tmem219,
Tmem221, Tmem232, Tmem235, Tmem237, Tmem242, Tmem245, Tmem248, Tmem25, Tmem254, Tmem259, Tmem26, Tmem260, Tmem268, Tmem38a, Tmem39a, Tmem39b, Tmem40, Tmem41b, Tmem45b, Tmem50a, Tmem50b, Tmem52, Tmem59, Tmem61, Tmem63a,
Tmem63b, Tmem63c, Tmem65, Tmem79, Tmem80, Tmem86b, Tmem87a, Tmem8b, Tmem94, Tmem98, Tmf1, Tmlhe, Tmod3, Tmod4, Tmpo, Tmprss11a, Tmprss11b, Tmprss11d, Tmprss11e, Tmprss13, Tmprss15, Tmprss3, Tmprss5, Tmprss6, Tmprss7,
Tmtc2, Tmtc4, Tmub2, Tmx3, Tnc, Tnf, Tnfaip1, Tnfrsf11b, Tnfrsf18, Tnfrsf19, Tnfrsf25, Tnfsf9, Tnik, Tnip3, Tnk1, Tnk2, Tnks, Tnks2, Tnn, Tnni3, Tnnt1, Tnnt2, Tnpo1, Tnpo2, Tnr,
Tnrc18, Tnrc6a, Tnrc6b, Tnrc6c, Tns3, Tns4, Toe1, Togaram1, Togaram2, Tomm70, Tonsl, Top1, Top1mt, Top2a, Top3a, Topbp1, Topors, Tor1aip2, Tox3, Tox4, Tp53bp1, Tp53bp2, Tp53i11, Tp53i13, Tp53inp2,
Tp63, Tp73, Tpbg, Tpcn2, Tpd52l2, Tpm1, Tpp2, Tpsab1, Tpsb2, Tpsg1, Tpst1, Tpst2, Tpte2, Tpx2, Tra2a, Tra2b, Tradd, Traf1, Traf2, Traf3, Traf4, Traf5, Traf6, Traf7, Trafd1,
Traip, Trak1, Tram1, Trank1, Trap1, Trappc10, Trappc13, Trappc14, Trappc4, Trappc6a, Trappc8, Trdmt1, Treml1, Trib1, Trim2, Trim21, Trim23, Trim24, Trim25, Trim26, Trim27, Trim35, Trim38, Trim45, Trim46,
Trim5, Trim65, Trim66, Trim69, Trim7, Trio, Trip10, Trip11, Trip12, Trip13, Trmo, Trmt1, Trmt10a, Trmt1l, Trmt44, Trmt6, Trmt9b, Trmu, Trnau1ap, Trnt1, Tro, Troap, Trpc1, Trpc4ap, Trpm2,
Trpm4, Trpm6, Trpm7, Trpv1, Trpv2, Tsc22d2, Tsen15, Tsen2, Tsfm, Tsga10, Tsks, Tsnare1, Tsnaxip1, Tspan1, Tspan14, Tspan15, Tspan17, Tspan18, Tspan2, Tspan5, Tspan6, Tspan8, Tspoap1, Tspyl2, Tsr1,
Tssk3, Ttbk2, Ttc1, Ttc12, Ttc13, Ttc14, Ttc17, Ttc21a, Ttc21b, Ttc23, Ttc23l, Ttc27, Ttc3, Ttc34, Ttc38, Ttc39a, Ttc5, Ttc9c, Ttf1, Ttf2, Tti1, Tti2, Ttll1, Ttll12, Ttll4,
Ttll5, Ttll7, Ttn, Ttyh1, Ttyh2, Ttyh3, Tuba1c, Tubb1, Tubb2a, Tubb3, Tubb4a, Tube1, Tubg2, Tubgcp2, Tubgcp3, Tubgcp5, Tuft1, Tulp3, Tulp4, Tunar, Tusc2, Tusc3, Tut4, Tut7, Txk,
Txndc11, Txndc16, Txndc2, Txnrd1, Txnrd2, Tyw1, Tyw5, U2af1, U2surp, Uaca, Uap1l1, Uba1, Uba2, Uba52, Uba6, Uba7, Ubac1, Ubap1, Ubap2, Ubap2l, Ubb, Ube2c, Ube2d2, Ube2d2b, Ube2d3,
Ube2e1, Ube2e3, Ube2g2, Ube2i, Ube2j1, Ube2k, Ube2l6, Ube2m, Ube2n, Ube2o, Ube2q2, Ube2ql1, Ube2v2, Ube2w, Ube3b, Ube3c, Ube4a, Ubfd1, Ubl5, Ubn1, Ubqln4, Ubr1, Ubr2, Ubr3, Ubr4,
Ubr5, Ubr7, Ubtd1, Ubxn11, Ubxn2a, Ubxn2b, Uchl5, Ucp2, Ucp3, Uevld, Ufc1, Ufd1, Ufsp2, Ugdh, Uggt1, Uggt2, Ugp2, Ugt2b7, Ugt8, Uhrf1, Uhrf2, Ulk1, Ulk2, Ulk3, Ulk4,
Umod, Umodl1, Unc119b, Unc13b, Unc13c, Unc45a, Unc50, Unc5b, Unc5d, Unc80, Unc93a, Unk, Unkl, Upb1, Upf2, Upf3a, Upf3b, Upk1a, Upk2, Upk3a, Upp1, Uprt, Uqcc1, Uqcr10, Uqcr11,
Uqcrc1, Uqcrh, Urb1, Urm1, Uroc1, Usf1, Usf3, Usp10, Usp11, Usp12, Usp13, Usp14, Usp15, Usp20, Usp21, Usp22, Usp24, Usp28, Usp3, Usp32, Usp33, Usp34, Usp36, Usp37, Usp38,
Usp39, Usp4, Usp40, Usp42, Usp43, Usp45, Usp47, Usp48, Usp49, Usp50, Usp54, Usp6nl, Usp7, Usp8, Usp9x, Uspl1, Utp11, Utp15, Utp18, Utp20, Utp25, Utp6, Utrn, Uts2, Uvrag,
Uxs1, Uxt, Vac14, Vamp5, Vamp7, Vangl1, Vangl2, Vars2, Vash1, Vash2, Vasp, Vav1, Vav2, Vav3, Vcan, Vcl, Vcpip1, Vdac1, Vdac3, Vegfb, Vegfc, Veph1, Vgll1, Vgll4, Vhl,
Vill, Vim, Vipas39, Virma, Vit, Vkorc1, Vma21, Vmp1, Vnn1, Vopp1, Vpreb3, Vps13c, Vps13d, Vps16, Vps25, Vps26a, Vps26b, Vps26c, Vps29, Vps33a, Vps35l, Vps37c, Vps39, Vps41, Vps45,
Vps52, Vps53, Vps54, Vps72, Vps8, Vps9d1, Vrk1, Vrk2, Vrk3, Vsig10l, Vtn, Vwa3a, Vwa5a, Vwa5b2, Vwa8, Vwde, Vwf, Vxn, Wac, Wapl, Wasf2, Wasf3, Washc1, Washc2c, Washc4,
Washc5, Wasl, Wbp11, Wbp2, Wbp4, Wdfy1, Wdfy2, Wdfy3, Wdfy4, Wdhd1, Wdpcp, Wdr12, Wdr17, Wdr18, Wdr19, Wdr25, Wdr27, Wdr3, Wdr31, Wdr37, Wdr4, Wdr43, Wdr44, Wdr46, Wdr47,
Wdr48, Wdr5, Wdr54, Wdr59, Wdr64, Wdr7, Wdr70, Wdr72, Wdr74, Wdr75, Wdr76, Wdr88, Wdr91, Wdr93, Wdr97, Wdsub1, Wfdc17, Wfdc3, Whrn, Wipi2, Wiz, Wnk1, Wnk2, Wnt4, Wnt5a,
Wrap73, Wsb1, Wtip, Wwc1, Wwc2, Wwp1, Wwtr1, Xab2, Xaf1, Xbp1, Xpa, Xpc, Xpnpep1, Xpnpep2, Xpnpep3, Xpo1, Xpo4, Xpo6, Xpo7, Xpot, Xpr1, Xrcc5, Xrcc6, Xrn1, Xrn2,
Xxylt1, Xylb, Xylt1, Yae1, Yaf2, Yap1, Yars1, Ybey, Ybx1, Ybx3, Yes1, Yif1b, Yipf1, Yipf2, Yipf3, Yipf6, Yju2b, Ykt6, Yme1l1, Ypel5, Ythdc1, Ythdc2, Ythdf1, Ythdf2, Ywhae,
Ywhah, Yy1, Zan, Zbp1, Zbtb10, Zbtb11, Zbtb14, Zbtb17, Zbtb25, Zbtb3, Zbtb40, Zbtb41, Zbtb43, Zbtb44, Zbtb45, Zbtb47, Zbtb7b, Zc3h11d, Zc3h12c, Zc3h13, Zc3h14, Zc3h18, Zc3h3, Zc3h4, Zc3h7a,
Zc3hav1, Zc4h2, Zcchc10, Zcchc24, Zcchc4, Zcchc7, Zcrb1, Zdhhc1, Zdhhc11, Zdhhc12, Zdhhc13, Zdhhc14, Zdhhc18, Zdhhc19, Zdhhc2, Zdhhc21, Zdhhc23, Zdhhc24, Zdhhc4, Zdhhc5, Zdhhc8, Zdhhc9, Zeb1, Zer1, Zfand2b,
Zfand3, Zfand6, Zfas1, Zfc3h1, Zfhx3, Zfhx4, Zfp106, Zfp110, Zfp111, Zfp133, Zfp143, Zfp148, Zfp160, Zfp18, Zfp185, Zfp189, Zfp207, Zfp212, Zfp217, Zfp219, Zfp236, Zfp263, Zfp276, Zfp280c, Zfp280d,
Zfp281, Zfp282, Zfp326, Zfp329, Zfp330, Zfp35, Zfp354a, Zfp36l1, Zfp37, Zfp385b, Zfp385c, Zfp386, Zfp39, Zfp395, Zfp410, Zfp414, Zfp422, Zfp438, Zfp444, Zfp445, Zfp446, Zfp451, Zfp458, Zfp483, Zfp507,
Zfp512, Zfp512b, Zfp516, Zfp523, Zfp582-ps1, Zfp592, Zfp598, Zfp599, Zfp606, Zfp608, Zfp618, Zfp622, Zfp638, Zfp644, Zfp647, Zfp683, Zfp689, Zfp69, Zfp706, Zfp708, Zfp709, Zfp711, Zfp715, Zfp729, Zfp75d,
Zfp764l1, Zfp775, Zfp78, Zfp800, Zfp82, Zfp853, Zfp879, Zfp9, Zfpl1, Zfpm2, Zfr2, Zfyve16, Zfyve19, Zfyve27, Zfyve28, Zfyve9, Zg16b, Zgrf1, Zic2, Zkscan5, Zmat2, Zmat5, Zmiz1, Zmiz2, Zmym2,
Zmym4, Zmynd10, Zmynd11, Zmynd15, Znf16-ps1, Znf740, Zng1a, Znhit6, Znrf3, Zp3, Zpbp2, Zpr1, Zranb2, Zranb3, Zrsr2, Zscan2, Zscan20, Zscan21, Zscan26, Zscan29-ps1, Zswim4, Zswim6, Zswim7, Zswim8, Zup1,
Zw10, Zwilch, Zyg11a, Zyg11b, Zzef1, Zzz3
